Organism: Homo sapiens
Source: Harmonizome dataset CTD Gene-Chemical Interactions
Set type: chemical
Association: gene-chemical associations by manual literature curation
Measurement: association by literature curation

Genes (14):
CXCL8, CYP3A4, GSTP1, IL4, IL5, MAPK1, MAPK3, NFE2L2, PTK2, PXN, RHOA, RHOB, RHOC, TNF

Gene set: terbinafine
Link: http://ctdbase.org/detail.go?type=chem&acc=C041359
